Organism: Sus scrofa
Source: Gene Ontology annotations
Aspect: molecular function
Evidence codes: IEA electronic annotation

Genes annotated directly (1):
- LHCGR: enables, IEA

GO term: choriogonadotropin hormone receptor activity
Combining with the choriogonadotropin hormone to initiate a change in cell activity.
Identifier: GO:0035472
Synonyms: CG receptor activity; chorio-gonadotrophin receptor activity; chorionic gonadotropin hormone receptor
Parent terms: is a G protein-coupled receptor activity; is a protein-hormone receptor activity
